Relations of Homo sapiens DAPL1 in curated interaction databases, through Pathway Commons

DAPL1 interacts with FHL2 (IntAct/BioGRID) [PMID 32296183]; FNDC3B (IntAct/BioGRID) [PMID 32296183]; LSM1 (IntAct/BioGRID) [PMID 32296183]; NUDCD2 (BioGRID) [PMID 32665550]; TRIM55 (IntAct/BioGRID) [PMID 31391242]; TRIM63 (IntAct/BioGRID) [PMID 31391242]; TSR2 (IntAct/BioGRID) [PMID 32296183]; ZIC1 (IntAct/BioGRID) [PMID 32296183].